Organism: Saccharomyces cerevisiae S288C
Source: Gene Ontology annotations
Aspect: biological process
Evidence codes: IGI genetic interaction

Genes annotated directly (1):
- PRK1 (serine/threonine protein kinase PRK1): involved in, IGI with PAN1 PMID:9885245

GO term: negative regulation of actin cortical patch assembly
Any process that stops, prevents, or reduces the frequency, rate or extent of the assembly of actin cortical patches.
Identifier: GO:0120133
Synonyms: down regulation of actin cortical patch assembly; down-regulation of actin cortical patch assembly; downregulation of actin cortical patch assembly
Parent terms: is a regulation of actin cytoskeleton organization; is a regulation of cellular component biogenesis; is a negative regulation of cytoskeleton organization
Regulates: negatively regulates actin cortical patch assembly
